Organism: Homo sapiens
Source: Orphanet rare diseases and associated genes

Associated genes (3):
- TGM6 (transglutaminase 6): disease-causing germline mutation(s), PMID:24755948
- ERCC6L2 (ERCC excision repair 6 like 2): disease-causing germline mutation(s), PMID:30936069
- CEBPA (CCAAT enhancer binding protein alpha): disease-causing germline mutation(s), PMID:22649106

Disease: Inherited acute myeloid leukemia
Inherited acute myeloid leukemia (AML) is a rare, malignant hematopologic disease characterized by clonal proliferation of myeloid blasts, primarily involving the bone marrow, in association with congenital disorders (e.g. Fanconi anemia, dyskeratosis congenita, Bloom syndrome, Down syndrome, congenital neutropenia, neurofibromatosis, etc.) and genetic defects predisposing to AML. Patients present with signs and symptoms related to ineffective hematopoesis (fatigue, bleeding and bruising, recurrent infections, bone pain) and/or extramedullary site involvement (gingivitis, splenomegaly, etc.). Depending on the underlying genetic defect, there may be additional cancer risks and other health problems present.
Identifier: ORPHA:319465
Parent terms: is a Genetic tumor of hematopoietic and lymphoid tissues; is a Inherited hematologic cancer-predisposing syndrome; is a Acute myeloid leukemia; is a Pediatric acute myeloid leukemia
